# latex allergy

Organism: Homo sapiens
Source: Alliance of Genome Resources disease annotations
Evidence codes: IAGP association of genotype and phenotype

An allergic disease that is triggered by latex.

Associated genes (2):
- HLA-DQB1 (major histocompatibility complex, class II, DQ beta 1): implicated, IAGP PMID:15536412
- HLA-DRB1 (major histocompatibility complex, class II, DR beta 1): implicated, IAGP PMID:15536412

Identifier: DOID:0060532
Synonyms: latex allergies; Latex Hypersensitivities; Latex Hypersensitivity; Natural Rubber Latex Allergy; Rubber Allergies; Rubber Allergy
Parent terms: is a allergic disease
